Relations of Homo sapiens PRSS8 in MSigDB transcription factor motif sets, through Pathway Commons

PRSS8 has its expression controlled by MAZ.